# nonsyndromic deafness

Organism: Saccharomyces cerevisiae S288C
Source: Alliance of Genome Resources disease annotations
Evidence codes: IEA electronic annotation; ISS sequence or structural similarity

An auditory system disease that is associated with permanent hearing loss caused by damage to structures in the inner ear and/or the middle ear, which is not associated with other signs and symptoms.

Associated genes (3):
- VIP1 (inositol polyphosphate kinase VIP1): implicated via orthology, IEA based on Ppip5k2 (Mmu)
- DIE2 (dolichyl-P-Glc:Glc(2)Man(9)GlcNAc(2)-PP-dolichol alpha-1,2- glucosyltransferase): implicated via orthology, IEA based on Alg10 (Mmu)
- MTO1 (tRNA modification protein MTO1): implicated, ISS based on MTO1 (Hsa) PMID:12011058

Further genes annotated to more specific terms (38):
- SIF2 (Sif2p)
- YVC1 (Yvc1p)
- VHT1 (Vht1p)
- PRS2 (ribose phosphate diphosphokinase subunit PRS2)
- KRS1 (lysine--tRNA ligase KRS1)
- PRS3 (ribose phosphate diphosphokinase subunit PRS3)
- SSO1 (syntaxin)
- BNR1 (formin BNR1)
- MXR2 (peptide-methionine (R)-S-oxide reductase)
- SAC6 (fimbrin)
- MYO1 (myosin 1)
- MCM2 (MCM DNA helicase complex subunit MCM2)
- ACT1 (actin)
- YPR003C (uncharacterized protein)
- BDP1 (transcription factor TFIIIB subunit BDP1)
- HES1 (oxysterol-binding protein related protein HES1)
- PRS1 (ribose phosphate diphosphokinase subunit PRS1)
- UBP10 (ubiquitin-specific protease UBP10)
- VMA2 (H(+)-transporting V1 sector ATPase subunit B)
- KES1 (oxysterol-binding protein KES1)
- SLM5 (asparagine--tRNA ligase SLM5)
- DNF3 (aminophospholipid-translocating P4-type ATPase DNF3)
- CDC14 (phosphoprotein phosphatase CDC14)
- PMC1 (calcium-transporting ATPase PMC1)
- YCF1 (ATP-binding cassette glutathione S-conjugate transporter YCF1)
- YGL159W (uncharacterized protein)
- FKH1 (forkhead family transcription factor FKH1)
- OSH2 (oxysterol-binding protein related protein OSH2)
- RAV1 (Rav1p)
- BNI1 (formin BNI1)
- PDE2 (3',5'-cyclic-nucleotide phosphodiesterase PDE2)
- TRA1 (histone acetyltransferase TRA1)
- SLM3 (tRNA-5-taurinomethyluridine 2-sulfurtransferase)
- PRS4 (ribose phosphate diphosphokinase subunit PRS4)
- SEO1 (putative permease SEO1)
- FEN2 (Fen2p)
- OLE1 (stearoyl-CoA 9-desaturase)
- PIK1 (1-phosphatidylinositol 4-kinase)

Identifier: DOID:0050563
Synonyms: isolated deafness; Nonsyndromic Hearing Impairment; Nonsyndromic Hearing Loss; nonsyndromic hearing loss and deafness; undifferentiated deafness
Parent terms: is a Deafness
Child terms with annotated genes: autosomal dominant nonsyndromic deafness (23); autosomal recessive nonsyndromic deafness (10); X-linked nonsyndromic deafness (4); drug-induced hearing loss (1); Y-linked deafness (1)
